Relations of Homo sapiens ANKRD35 in MSigDB transcription factor motif sets, through Pathway Commons

ANKRD35 has its expression controlled by IL10; MEIS1; SMAD1; SP1; TGIF1; ZBTB14.